H3K27ac_H1 BMP4 Derived Trophoblast Cultured Cells
Homo sapiens, Harmonizome dataset Roadmap Epigenomics Histone Modification Site Profiles

Set type: histone modification site profile
Association: gene-histone modification site profile associations by modification of histone near gene in cell or tissue
Measurement: histone DNA-binding by ChIP-seq

Genes (2166):
AAGAB, AAK1, AARS1, AARSD1, AASDH, AASDHPPT, AASS, ABCA5, ABCB9, ABCC10, ABCD3, ABCE1, ABCG2, ABCG4, ABHD13, ABHD14A, ABHD14A-ACY1, ABHD14B, ABHD15, ABHD17B, ABHD17C, ABHD18, ABHD8, ABI1, ABI2,
ABITRAM, ABT1, ACAA2, ACACA, ACAD10, ACAD11, ACAD9, ACADL, ACADM, ACAP2, ACBD3, ACBD5, ACHE, ACIN1, ACLY, ACOT13, ACSF2, ACTA1, ACTBL2, ACTC1, ACTG1, ACTL6A, ACTMAP, ACTR10, ACTR2,
ACVR2A, ACVR2B, ACYP2, ADAM10, ADAM15, ADAM17, ADAM9, ADAMTS1, ADAMTS12, ADAMTS19, ADAMTS3, ADAMTS6, ADAMTSL5, ADAT3, ADCK1, ADCK2, ADD1, ADGRF4, ADGRG6, ADI1, ADIPOR1, ADIPOR2, ADK, ADNP, ADO,
ADPRM, ADSL, ADSS2, AFAP1, AFDN, AFDN-DT, AFF4, AFG1L, AFG3L2, AFTPH, AGA, AGBL3, AGBL5, AGGF1, AGK, AGL, AGO2, AHCYL2, AHI1, AHI1-DT, AHR, AIDA, AKAP1, AKAP11, AKAP13,
AKIP1, AKIRIN1, AKIRIN2, AKT1S1, AKT2, ALAS1, ALDH1A3, ALDH9A1, ALDOA, ALG1, ALG13, ALG14, ALG2, ALG3, ALG5, ALKBH5, ALS2, AMACR, AMIGO3, AMZ2, AMZ2P1, ANAPC1, ANAPC10, ANAPC15, ANAPC16,
ANGEL1, ANKHD1, ANKHD1-EIF4EBP3, ANKIB1, ANKRA2, ANKRD10, ANKRD11, ANKRD12, ANKRD13A, ANKRD13C, ANKRD13C-DT, ANKRD16, ANKRD17, ANKRD2, ANKRD26, ANKRD28, ANKRD37, ANKRD42, ANKRD49, ANKRD50, ANKRD54, ANKRD9, ANLN, ANO6, ANTXR2,
ANXA11, ANXA4, ANXA5, ANXA7, AP1AR, AP1B1P1, AP3B1, AP3M1, AP3S1, AP4B1, AP5M1, AP5Z1, APBA3, APLF, APOE, APOM, APPBP2, APPL1, APPL2, APRT, APTX, AQP3, ARF4, ARF5, ARF6,
ARFGAP3, ARFGEF1, ARFIP1, ARHGAP10, ARHGAP12, ARHGAP17, ARHGAP19, ARHGAP19-SLIT1, ARHGAP21, ARHGAP24, ARHGAP29, ARHGAP31, ARHGAP32, ARHGAP5, ARHGAP5-AS1, ARHGEF10L, ARHGEF2, ARHGEF3, ARHGEF37, ARID4A, ARID4B, ARIH1, ARL1, ARL14, ARL15,
ARL2, ARL2-SNX15, ARL4A, ARL4C, ARL5B, ARL6, ARL6IP1, ARL6IP6, ARMC10, ARMC5, ARMC8, ARMH3, ARPC1A, ARPC5, ARRB2, ARSI, ARSL, ASAH1, ASAH2B, ASAP2, ASB1, ASB16-AS1, ASB3, ASB7, ASCC3,
ASH1L, ASH2L, ASPH, ASS1, ASXL2, ASXL3, ATAD1, ATAD2, ATAD2B, ATE1, ATF2, ATF5, ATF7IP, ATG10, ATG12, ATG2B, ATG3, ATG4C, ATG5, ATG9A, ATM, ATOSA, ATOX1, ATP10D, ATP1A1,
ATP1B3, ATP2A2, ATP5F1A, ATP5F1B, ATP5F1C, ATP5MG, ATP5PD, ATP5PF, ATP6V0A2, ATP6V1C1, ATP6V1D, ATP6V1G1, ATP6V1H, ATP8A1, ATPSCKMT, ATRN, ATXN10, ATXN2, ATXN7L1, AUH, AURKA, AURKB, AVEN, AVL9, AZI2,
AZU1, B2M, B3GALNT1, B3GALNT2, B3GALT4, B3GAT3, B3GLCT, B4GALNT3, B4GALT4, BABAM2, BAD, BAG3, BAG4, BARD1, BARX1, BATF, BAZ1A, BAZ1B, BBIP1, BBLN, BBOF1, BBS10, BBS12, BBS4, BCAP29,
BCAR3, BCAT1, BCCIP, BCDIN3D, BCKDHB, BCL2, BCL2L13, BCL9, BCLAF1, BDNF-AS, BEND3, BEND6, BEX3, BIN2, BIRC2, BLM, BLMH, BLOC1S2, BLOC1S5, BLOC1S5-TXNDC5, BMP2K, BMPR1A, BMS1, BNC2, BNIP3L,
BOC, BORCS6, BORCS7, BORCS7-ASMT, BPHL, BRAP, BRCA2, BRD1, BRMS1, BRMS1L, BROX, BRPF1, BRPF3, BRWD1, BSCL2, BTBD1, BTBD10, BTBD3, BTD, BTF3, BTF3L4, BUD13, BUD31, BYSL, BZW1,
C10orf88, C10orf95, C11ORF48, C11orf58, C11orf71, C14orf119, C15orf61, C17orf58, C18ORF21, C1D, C1GALT1, C1orf122, C1orf174, C1orf21, C1orf220, C1orf50, C1orf56, C1RL, C21orf58, C21orf91, C22orf39, C2CD3, C2orf15, C2orf42, C2orf69,
C3orf38, C3orf52, C4orf33, C4orf36, C4orf46, C5orf15, C5orf22, C6orf120, C6orf52, C7orf25, C8G, C8orf44, C8orf44-SGK3, C9orf43, C9orf85, CA2, CA5BP1, CAAP1, CAB39, CAB39L, CACFD1, CACTIN, CACUL1, CAGE1, CALHM2,
CALM1, CALM2, CALM3, CALU, CAMK2N1, CAMSAP1, CAMSAP2, CAMTA1, CAND1, CANX, CAP1, CAPRIN2, CAPZA1, CARD8, CARD8-AS1, CARINH, CARMIL1, CARNMT1, CARS2, CASC2, CASD1, CASK, CASP3, CASP9, CAV2,
CBFA2T2, CBL, CBLB, CBLL1, CBX3, CBX3P2, CBX4, CBX5, CBY1, CC2D1B, CC2D2B, CCAR1, CCDC121, CCDC134, CCDC14, CCDC171, CCDC18, CCDC180, CCDC183, CCDC186, CCDC24, CCDC28A, CCDC47, CCDC50, CCDC51,
CCDC59, CCDC6, CCDC66, CCDC7, CCDC77, CCDC80, CCDC82, CCDC85C, CCDC90B, CCDC92, CCDC93, CCM2, CCNC, CCND1, CCNG1, CCNI, CCNK, CCNL1, CCNYL1, CCPG1, CCSAP, CCSER1, CCSER2, CCT2, CCT3,
CCT4, CCT5, CCT6A2P, CCT6B, CCT8, CD109, CD164, CD24, CD2AP, CD47, CD55, CD58, CD63, CD99, CDAN1, CDC14B, CDC26, CDC27, CDC37L1, CDC40, CDC42BPB, CDC42EP3, CDC42SE1, CDC42SE2, CDC5L,
CDC7, CDC73, CDCA5, CDCA7, CDH3, CDIPT, CDK1, CDK10, CDK11A, CDK11B, CDK12, CDK13, CDK16, CDK17, CDK18, CDK19, CDKN1B, CDKN1C, CDKN2AIP, CDKN2B, CDKN2B-AS1, CDNF, CDR2, CDS1, CDX2,
CEBPD, CELF1, CENATAC, CENPBD1P, CENPC, CENPH, CENPK, CENPL, CENPM, CENPN, CENPP, CEP135, CEP170, CEP250, CEP290, CEP295, CEP350, CEP41, CEP44, CEP57, CEP57L1, CEP76, CEP78, CEP95, CERCAM,
CERS5, CERS6, CERT1, CETN3, CFAP119, CFAP20, CFAP418, CFAP68, CFL1P1, CFLAR, CGAS, CGGBP1, CHAMP1, CHCHD7, CHD1L, CHD2, CHERP, CHFR, CHKB, CHKB-CPT1B, CHMP4A, CHMP4C, CHN1, CHRD, CHRM1,
CHRND, CHST13, CHST3, CHST4, CHST8, CHSY3, CHTF8, CIAO2A, CIAPIN1, CIB2, CIP2A, CIRBP-AS1, CIRSR, CISD2, CITED2, CLASP1, CLCN3, CLCN6, CLDN11, CLDN15, CLDN23, CLDN3, CLDN4, CLIP1, CLK2,
CLK4, CLN8, CLNS1A, CLOCK, CLPX, CLSPN, CLTB, CLTC, CMAS, CMC2, CMPK1, CMYA5, CNDP2, CNN1, CNNM4, CNOT1, CNOT10, CNOT11, CNOT4, CNOT6L, CNOT7, CNST, CNTN4, CNTN6, COA1,
COA6, COBLL1, COG1, COG3, COG4, COG7, COIL, COL11A1, COL25A1, COL5A2, COMMD10, COMMD2, COMMD3, COMMD3-BMI1, COMMD7, COPB2, COPG2, COPS2, COPS4, COPS5, COPS8, COQ10B, COQ2, COQ3, COQ4,
COQ5, COQ6, COQ8A, COQ9, CORO1C, CORO6, COX11, COX15, COX17, COX18, COX20, COX4I1, COX5B, COX7A2, COX8A, COXFA4, CPAP, CPEB2, CPEB3, CPNE2, CPNE8, CPOX, CPSF2, CPSF3, CPSF6,
CPSF7, CPT1A, CPT1B, CRADD, CRAT, CRCP, CREB1, CREBL2, CRIM1, CRIP1, CRIPT, CRISPLD1, CRK, CRKL, CRPPA, CRTAP, CRTC3, CRY1, CRYAB, CRYGC, CRYZL1, CSDE1, CSE1L, CSF2RA, CSGALNACT2,
CSK, CSKMT, CSNK1E, CSNK1G3, CSRNP2, CST11, CST6, CSTF1, CSTF2T, CTBP1, CTCF, CTDNEP1, CTDP1, CTDSP2, CTDSPL, CTDSPL2, CTNND2, CTNS, CTR9, CTSL, CUL1, CUL3, CUL7, CUTC, CWC25,
CXADR, CXCL16, CYB561A3, CYB5B, CYB5D2, CYBA, CYCS, CYFIP1, CYP51A1, CYRIB, CYSTM1, CYTH2, CYTOR, CZIB, D2HGDH, DAAM1, DAB2, DAB2IP, DACT1, DAD1, DAGLB, DANCR, DAP, DAPK1, DARS1,
DARS2, DAZL, DBF4, DBNDD1, DCAF10, DCAF12, DCAF16, DCAF17, DCAF6, DCAF7, DCAF8, DCBLD1, DCBLD2, DCK, DCLRE1B, DCP1A, DCP1B, DCP2, DCTN4, DCUN1D2, DCUN1D5, DDB1, DDHD2, DDI2, DDX1,
DDX17, DDX19B, DDX20, DDX21, DDX31, DDX39A, DDX39B, DDX3X, DDX41, DDX42, DDX5, DDX54, DDX55, DDX59, DDX6, DEAF1, DEDD, DENND1A, DENND4A, DENND5B, DENR, DEPDC1B, DEPDC4, DERA, DERL3,
DESI2, DGAT2, DGCR6L, DGCR8, DGKE, DGKG, DHDDS, DHFR, DHFR2, DHRS11, DHRS13, DHRS7, DHRSX, DHX29, DHX30, DHX8, DHX9, DIAPH1, DIMT1, DIP2C, DIRAS1, DISP1, DKC1, DLAT, DLD,
DLEU1, DLG1, DLGAP5, DLK1, DLST, DMAC2L, DMPK, DMRTA1, DMTF1, DMXL2, DNAAF2, DNAH14, DNAI1, DNAJA1, DNAJA3, DNAJB1, DNAJB12, DNAJB9, DNAJC10, DNAJC13, DNAJC27, DNAJC27-AS1, DNAJC3, DNAJC9, DNAJC9-AS1,
DNAL1, DNM3OS, DNMBP, DNPEP, DNTTIP2, DOC2GP, DOCK1, DOCK8-AS1, DOCK9, DONSON, DORIP1, DPH3, DPH5, DPH6, DPM1, DPP8, DPY19L1, DPY19L3, DPY19L4, DPY30, DPYSL5, DR1, DRAM2, DRD4, DROSHA,
DSC2, DSTYK, DTD2, DTL, DUS2, DUS4L, DUSP14, DUSP15, DUSP16, DUSP3, DUSP4, DUT, DVL2, DYNC1LI1, DYNLL2, DYNLRB1, DZIP3, E2F2, E2F7, EBAG9, ECD, ECI1, ECSIT, EDEM1, EDEM2,
EDEM3, EDN3, EDNRB, EDRF1, EEA1, EEF1AKMT1, EEF1AKMT2, EEF1G, EEIG1, EFCAB13, EFCAB7, EFS, EFTUD2, EGFEM1P, EID1, EID2, EIF1, EIF2A, EIF2AK3, EIF2AK4, EIF2B5, EIF2S1, EIF2S3, EIF3A, EIF3B,
EIF3D, EIF3K, EIF3M, EIF4B, EIF4E2, EIF4EBP1, EIF4ENIF1, EIF4G2, EIF4H, EIF5B, EIF6, ELAC2, ELMOD2, ELP1, ELP2, ELP3, ELP6, EMC1, EMC2, EMC8, EMC9, EMG1, EML3, ENAH, ENC1,
ENDOV, ENO4, ENTPD5, ENTREP3, ENY2, EOLA1, EP300, EPB41L2, EPB41L3, EPB41L4A, EPC1, EPC2, EPCIP-AS1, EPHA4, EPM2AIP1, EPN1, EPS15, ERAL1, ERCC2, ERCC3, ERCC5, ERCC6, ERCC6L2, ERCC6L2-AS1, ERGIC1,
ERH, ERI2, ERICH6, ERLIN1, ERLIN2, ERMARD, ERN1, ERP44, ESCO1, ESD, ESR2, ESYT1, ESYT2, ESYT3, ETF1, ETFDH, ETNK1, ETNK2, ETV3, EWSR1, EXO1, EXOC3L4, EXOC5, EXOC8, EXOSC10,
EXTL1, EXTL3, EYA1, EYA3, EZH2, F3, FAAP100, FADS2, FAF1, FAF2, FAH, FAIM, FAM110C, FAM114A2, FAM117B, FAM133B, FAM149B1, FAM151B, FAM161B, FAM168A, FAM168B, FAM174C, FAM20B, FAM216A, FAM234A,
FAM47E, FAM53B, FAM76A, FAM86C1P, FAM8A1, FANCA, FANCD2, FANCL, FAP, FARS2, FARSB, FASTK, FAT2, FBN2, FBXL12, FBXL13, FBXL14, FBXL17, FBXL19, FBXL5, FBXO11, FBXO27, FBXO30, FBXO33, FBXO34,
FBXO36, FBXO44, FBXO45, FBXO5, FBXO7, FBXW2, FBXW4, FCHO2, FCSK, FDFT1, FDX1, FDXACB1, FECH, FEN1, FERMT2, FEZ2, FGF11, FGF9, FGFR1OP2, FH, FKBP15, FKBP3, FLCN, FLJ36777, FLJ37035,
FLOT2, FLVCR1, FLVCR1-DT, FLVCR2, FMC1, FMN1, FN1, FNBP1, FNBP1L, FNBP4, FNDC3A, FNTA, FOXA3, FOXB2, FOXC1, FOXF1, FOXK2, FOXM1, FOXO3, FRA10AC1, FRAS1, FRAT2, FREM2, FRG1BP, FRMD6-AS1,
FRYL, FTSJ3, FUBP1, FUBP3, FUCA2, FUNDC2, FUS, FXN, FXR2, FZD1, FZD2, FZD3, FZD5, FZD7, FZD8, G3BP1, G3BP2, GAB1, GABARAP, GABARAPL1, GABPB1-IT1, GABPB2, GABRP, GALC, GALK2,
GALNT10, GALNT7, GALT, GAN, GAREM1, GARS1, GAS1, GAS5, GAS7, GATAD2A, GATAD2B, GATC, GBE1, GBX2, GCC2, GCFC2, GCLM, GDAP2, GDI2, GEMIN8P4, GEN1, GFM2, GFPT1, GGPS1, GGT5,
GHITM, GIN1, GK5, GLB1, GLDN, GLG1, GLI3, GLIPR1, GLMN, GLO1, GLRX5, GLS, GLT8D1, GLUD1, GLUL, GLYR1, GMCL1, GMFB, GMNN, GMPR2, GMPS, GNAI3, GNB4, GNG10, GNG5,
GNL3, GNLY, GNPNAT1, GNRHR2, GNS, GOLGA1, GOLGA2, GOLGA3, GOLGA4, GOLGA5, GOLGB1, GOLIM4, GOLM2, GOLT1B, GON7, GOPC, GORAB, GOSR2, GPAA1, GPAT4, GPATCH11, GPATCH8, GPBP1, GPCPD1, GPD2,
GPHA2, GPN1, GPN3, GPR137, GPR158, GPR3, GPR39, GPR87, GPRC5B, GPS2, GPX1, GPX4, GRB10, GRB2, GREB1L, GRIP2, GRK4, GRK5, GRK6, GRPEL1, GSK3B, GSR, GSTA4, GSTCD, GSTZ1,
GTF2A1, GTF2E1, GTF2F2, GTF2H1, GTF2H5, GTF2I, GTF3A, GTF3C1, GTF3C2, GTF3C4, GTF3C6, GTPBP8, GUCA2A, GUCY1A1, GUF1, GXYLT1, GYS1, H1-2, H2AC11, H2AC12, H2AC13, H2AC14, H2AC15, H2AC17, H2AC20,
H2AC21, H2AC25, H2AC6, H2AC7, H2AJ, H2AZ1, H2AZ2, H2BC11, H2BC12, H2BC14, H2BC17, H2BC21, H2BC26, H2BC5, H2BC7, H2BC8, H3-3A, H3C11, H3C3, H3C4, H3C7, H3P6, H4C6, H4C8, HAAO,
HACL1, HADHA, HADHB, HAPSTR1, HAT1, HAX1, HBP1, HCG11, HCN4, HDAC2, HDAC7, HDHD2, HDHD5-AS1, HDIP1, HDLBP, HEATR5A, HEATR5B, HEBP2, HECTD1, HECTD2, HELLS, HELQ, HEMK2, HERC1, HERC4,
HERPUD2, HES4, HEXA, HEXA-AS1, HGSNAT, HIF1A, HIGD1A, HIGD2B, HINT1, HIPK3, HIRA, HIRIP3, HLCS, HMBOX1, HMCES, HMGA1, HMGA2, HMGB1, HMGB2, HMGCR, HMGN1, HMGXB3, HMGXB4, HMMR, HMX3,
HNMT, HNRNPA0, HNRNPA1, HNRNPA1P10, HNRNPA2B1, HNRNPA3, HNRNPAB, HNRNPD, HNRNPDL, HNRNPF, HNRNPH1, HNRNPH3, HNRNPK, HNRNPLL, HNRNPM, HNRNPR, HNRNPU, HNRNPUL2, HNRNPUL2-BSCL2, HOMER1, HOMEZ, HOTAIRM1, HOXA1, HOXA10, HOXA10-HOXA9,
HOXB2, HPF1, HPS4, HPS5, HROB, HS2ST1, HSCB, HSD17B12, HSD17B14, HSP90AA1, HSPA14, HSPA4, HSPA9, HSPB8, HSPBAP1, HSPD1, HSPE1, HSPE1-MOB4, HSPH1, HTATSF1, HTR1E, HTRA2, HYAL2, HYAL3, IAH1,
IARS1, IBTK, ICE1, IDE, IDH1, IDI1, IFFO2, IFNAR1, IFNGR1, IFRD1, IFT122, IFT20, IFT22, IFT74, IFT88, IGF1, IGF1R, IGF2BP1, IGF2BP2, IGFBP5, IGFBP7, IHH, IKBKE, IKZF2, IL17RA,
IL6ST, IMMP2L, IMMT, INAVA, INF2, ING3, INIP, INKA2, INO80, INO80C, INPP5F, INPP5K, INSIG1, INTS10, INTS12, INTS13, INTS2, INTS3, INTS4, INTS5, INTS7, INTS8, INTS9, INVS, IPO9,
IPPK, IQCH, IQGAP1, IRAG1-AS1, IRAK4, IREB2, IRF2, IRGQ, IRX3, ISCA1, ISG15, ISG20L2, ISL1, ISOC1, IST1, ISY1, ISY1-RAB43, ITFG2, ITGA3, ITGAV, ITGB1, ITGB1BP1, ITGB3BP, ITGB5, ITGB8,
ITM2B, ITPR2, ITPRIPL2, IVNS1ABP, IWS1, IZUMO1, JAK2, JKAMP, JMJD1C, JPX, JRKL, JUN, KANK4, KANSL1L, KAT7, KATNA1, KATNIP, KAZN, KBTBD2, KCNMB4, KCNQ5, KCTD10, KCTD12, KCTD2, KCTD3,
KCTD5, KCTD9, KDELR2, KDF1, KDM1A, KDM2A, KDM4A, KDM5A, KDM6A, KDM6B, KDM7A, KHDC4, KHDRBS1, KHDRBS3, KIAA0513, KIAA0753, KIAA0825, KIF13A, KIF16B, KIF20B, KIF23, KIF24, KIF26A, KIF27, KIF3C,
KIF5B, KIF9, KIFAP3, KIFBP, KIFC2, KIN, KISS1, KLHDC1, KLHDC2, KLHDC7B, KLHL12, KLHL18, KLHL20, KLHL22, KLHL27, KLHL28, KLHL42, KMT2A, KMT2C, KNOP1, KNTC1, KPNA3, KPNA4, KRCC1, KRIT1,
KRT23, KRTAP10-10, KRTCAP2, L2HGDH, L3HYPDH, LACC1, LACTB, LAMB3, LAMC1, LAMC2, LAMP1, LAMTOR4, LANCL2, LAPTM4A, LARP1B, LARP4, LARP6, LARP7, LATS1, LATS2, LAYN, LBR, LCA5, LCN15, LCORL,
LDB1, LDHA, LDHB, LDLRAD4, LEKR1, LENG8, LEO1, LEPROTL1, LETMD1, LGALS3BP, LHFPL2, LIAT1, LIG3, LIG4, LIMS1, LIN28B, LIN7C, LIN9, LINC00261, LINC00339, LINC00467, LINC00472, LINC00526, LINC00612, LINC01465,
LINC01555, LINC02872, LINC02897, LINC03042, LINS1, LIPG, LMBRD1, LMO4, LMTK1, LMX1B, LNPEP, LNPK, LNX2, LOC100128164, LOC100128398, LOC100129361, LOC100129518, LOC100130987, LOC100131564, LOC100132356, LOC100270746, LOC100272217, LOC100287944, LOC100288181, LOC100288842,
LOC100288846, LOC100288911, LOC100289230, LOC100289361, LOC100289511, LOC100294362, LOC100499484, LOC100506178, LOC100506368, LOC100507053, LOC100507217, LOC100507462, LOC100507564, LOC100630918, LOC143666, LOC145783, LOC150776, LOC285692, LOC374443, LOC401052, LOC440700, LOC643770, LOC646762, LOC652276, LOC728730,
LOC728743, LOC81691, LONP2, LOX, LOXL2, LPAR2, LPCAT3, LPIN1, LPXN, LRBA, LRCH1, LRCH3, LRFN5, LRIF1, LRIG2, LRP1, LRP10, LRP12, LRR1, LRRC1, LRRC27, LRRC28, LRRC42, LRRC58, LRRFIP2,
LSM1, LSM14A, LSM3, LSR, LTAP1, LTBR, LY6K, LY6S-AS1, LYN, LYPD6B, LYRM1, LYRM2, LYRM4, LYSMD3, M6PR, MAD2L1, MAFG, MAFG-AS1, MAGI1, MAGOH, MAIP1, MALSU1, MALT1, MAML1, MAML3,
MAN2B1, MAN2C1, MANBA, MANEA, MAP2K1, MAP2K4, MAP3K1, MAP3K12, MAP3K4, MAP3K7, MAP4, MAP4K5, MAP6D1, MAPK10, MAPK14, MAPK1IP1L, MAPK6, MAPK9, MAPKAPK5, MAPKBP1, MARCHF5, MARCHF7, MARCKS, MARCKSL1, MARVELD1,
MARVELD2, MAST2, MAT2A, MATCAP2, MATN3, MAU2, MAVS, MAX, MB21D2, MBD4, MBD5, MBD6, MBIP, MBLAC2, MBOAT1, MBOAT2, MBOAT7, MCCC1, MCCC2, MCEE, MCM3, MCM3AP, MCM4, MCM5, MCM8,
MCMBP, MCRIP1, MCTS1, MCUR1, MDFIC, MDH1, MDH2, MDM2, MDM4, ME2, MED11, MED13, MED13L, MED14, MED18, MED19, MED23, MEF2A, MEGF9, MEMO1, MERTK, METAP1, METTL1, METTL13, METTL16,
METTL18, METTL21A, METTL23, METTL25, METTL3, METTL4, METTL9, MEX3C, MFAP2, MFAP3, MFAP4, MFSD8, MGAT2, MGC45800, MGLL, MGRN1, MIB2, MICAL2, MICALL1, MICOS10, MICOS10-NBL1, MICU2, MID1, MIER1, MIER3,
MIMS1, MINDY2, MIOS, MIOX, MIR107, MIR1257, MIR1260B, MIR1281, MIR135B, MIR1538, MIR185, MIR1915HG, MIR199A2, MIR200B, MIR203A, MIR205, MIR2110, MIR2117, MIR22, MIR25, MIR3184, MIR31HG, MIR320A, MIR3610, MIR3613,
MIR3650, MIR375, MIR3917, MIR423, MIR4309, MIR4442, MIR4449, MIR4453, MIR4453HG, MIR4470, MIR4513, MIR4515, MIR4519, MIR4522, MIR4523, MIR4540, MIR4665, MIR4683, MIR4687, MIR4741, MIR4754, MIR4785, MIR483, MIR484, MIR611,
MIR663A, MIR711, MIR760, MIR933, MIRLET7BHG, MIS12, MISP, MITD1, MKKS, MLEC, MLF2, MLH1, MLLT11, MLX, MLXIPL, MLYCD, MMAA, MMADHC, MMRN2, MOB1A, MOB1B, MOB4, MOCS3, MON1B, MON2,
MORF4L1, MOV10, MPHOSPH10, MPHOSPH8, MPLKIP, MPP4, MPPE1, MPZL3, MRE11, MRFAP1L1, MRPL11, MRPL16, MRPL18, MRPL30, MRPL33, MRPL36, MRPL39, MRPL42, MRPL43, MRPL51, MRPL53, MRPL55, MRPS16, MRPS18C, MRPS26,
MRPS28, MRPS30, MRPS31, MRPS5, MRPS7, MRPS9, MRRF, MRTFA, MRTFB, MRTO4, MSANTD3, MSH3, MSI2, MSL1, MSL2, MSL3, MSRA, MSRB3, MTA3, MTAP, MTARC1, MTCH2, MTDH, MTERF2, MTERF4,
MTF2, MTG1, MTG2, MTHFD1, MTHFD2L, MTHFR, MTHFS, MTIF2, MTIF3, MTMR2, MTMR3, MTMR4, MTMR9, MTO1, MTPAP, MTR, MTRES1, MTRFR, MTX1, MTX3, MUS81, MXD1, MYCNOS, MYEOV, MYH10,
MYL12A, MYL12B, MYL6, MYL6B, MYNN, MYO10, MYO1E, MYO6, MYO9A, MYOF, MYOZ1, MZT2A, N4BP2, N4BP2L2, NAA15, NAA38, NAA50, NAA80, NABP1, NADK, NAIF1, NAMPT, NANP, NAP1L1, NAPG,
NARS1, NASP, NBEAL1, NBEAL2, NBL1, NBN, NBR1, NCAPD2, NCAPD3, NCAPG, NCAPG2, NCBP1, NCBP2, NCDN, NCK1, NCKAP5L, NCOA2, NCOA4, NCOA5, NCOA6, NCS1, NDC80, NDE1, NDEL1, NDFIP1,
NDFIP2, NDNF, NDRG1, NDUFA1, NDUFA6, NDUFAF4, NDUFB1, NDUFB11, NDUFB2, NDUFB9, NDUFS5, NDUFV3, NECAP1, NEDD4, NEDD8, NEDD8-MDP1, NEIL2, NEK4, NEK9, NEO1, NEURL1, NEXN, NF1, NFAT5, NFKB1,
NFRKB, NFU1, NFX1, NFYA, NFYB, NGRN, NHLRC3, NHSL2, NID2, NIF3L1, NIPA2, NIPBL, NKAPD1, NKIRAS1, NKTR, NLRP3, NMNAT1, NMRK1, NNT, NOA1, NOB1, NOCT, NOL12, NOL4, NOL7,
NOL8, NOLC1, NOM1, NOP14, NOP14-AS1, NPAT, NPBWR1, NPPC, NPRL3, NPTN, NR1D2, NR2C2, NRBP1, NRDC, NRIP1, NRK, NRP1, NSA2, NSD1, NSL1, NSMCE4A, NSRP1, NSUN3, NSUN7, NT5C3A,
NT5DC1, NT5DC3, NTF4, NTMT2, NUCB1, NUCB2, NUCLEOLIN, NUDCD1, NUDCD2, NUDCD3, NUDT12, NUDT2, NUDT21, NUDT3, NUDT7, NUDT8, NUF2, NUMA1, NUMB, NUP133, NUP160, NUP205, NUP214, NUP42, NUP58,
NUP88, NUP98, NUSAP1, NUTF2, NVL, NXN, NXPH1, NXPH2, NXT1, OARD1, OAT, OAZ3, OCIAD1, ODF2, ODF2L, OFD1, OGA, OGFOD1, OGFRL1, OGT, OIP5, OIP5-AS1, OLA1, OPRK1, ORAI1,
ORAI3, ORC1, ORC3, ORC6, ORMDL1, OSBPL10, OSBPL11, PABIR1, PALM2AKAP2, PALS1, PALS2, PCOTH, PEX39, PIMREG, POFUT3, POFUT4, POGLUT3, PPP3CA-DT, PRDM10-DT, PRORP, PRXL2A, PSMA3-AS1, PSME3IP1, QTMAN, RELCH,
RESF1, RETREG3, REX1BD, RIMOC1, RIOX2, RMP64, SACK1B, SANBR, SGF29, SHLD2, SHTN1, SIRAL1, SIRAL2, SLC49A4, SLC71A1, SLF1, SPEN-AS1, SPMIP4, STMP1, STN1, TASOR, TENT5A, TIMCC, TLCD3A, TMEM121B,
TMEM267, TOGARAM1, TRAPPC14, TRIR, TRMO, TSLIG2, TSLIG3A, TWNK, USF3, UTP4, VCF2, VMA22, VPS26C, VPS35L, WASHC4, YWHAH-AS1
